# PMC4687464 F2

Organism: Homo sapiens
Source: Enrichr library PFOCR Pathways 2023
Set type: genes read from a pathway figure of a published paper
Resource: https://pfocr.wikipathways.org/

Genes (16):
FGF20, BMP7, LHX1, PAX2, SALL1, WT1, WNT9B, FGF16, BMP4, HOXD11, WNT4, SIX2, FGF8, GAS1, BMPER, MET

Study: PMC4687464
